Organism: Homo sapiens
Source: Harmonizome dataset HMDB Metabolites of Enzymes
Set type: metabolite
Association: protein-metabolite associations by manual literature curation
Measurement: association by literature curation

Genes (39):
B3GALT5, B3GNT5, CD1A, CD1B, CD1C, CD1D, CD1E, CPTP, GBA2, GBGT1, GLTP, GLTPD2, GM2A, GPAA1, LBP, NPC2, PIGA, PIGB, PIGC, PIGF, PIGG, PIGH, PIGK, PIGL, PIGM,
PIGN, PIGO, PIGP, PIGQ, PIGS, PIGT, PIGU, PIGV, PIGW, PIGX, PIGY, PIGZ, PLEKHA8, PLEKHA8P1

Gene set: Ganglioside GD1b (d18:0/24:0)
Link: http://www.hmdb.ca/metabolites/HMDB11817
